mitochondrial NAD transmembrane transport
Homo sapiens, Gene Ontology annotations

The process in which NAD is transported across a mitochondrial membrane, into or out of the mitochondrion.

Identifier: GO:1990549
Parent terms: is a NAD transmembrane transport
Aspect: biological process
Evidence codes: IBA biological aspect of ancestor; IDA direct assay; IMP mutant phenotype

Genes annotated directly (2):
- SLC25A51 (solute carrier family 25 member 51): involved in, IDA PMID:32906142; IMP PMID:33087354; IMP PMID:33262325; IMP PMID:42167142; 1 more
- SLC25A52 (solute carrier family 25 member 52): involved in, IDA PMID:32906142; IBA
